molecular sensor activity
Saccharomyces cerevisiae S288C, Gene Ontology annotations

Binding to a molecule and eliciting a change in the protein's activity in response to the intracellular level of that molecule.

Identifier: GO:0140299
Synonyms: small molecular sensor activity; small molecule sensing activity
Parent terms: is a molecular function regulator activity
Child terms with annotated genes: phosphorelay sensor kinase activity (1); osmosensor activity (4); lipid sensor activity (1); membrane curvature sensor activity (1); DNA damage sensor activity (16); amino acid sensor activity (1); stalled ribosome sensor activity (4)
Aspect: molecular function
Evidence codes: IBA biological aspect of ancestor; IEA electronic annotation; IMP mutant phenotype

Genes annotated directly (3):
- MET30 (ubiquitin-binding SDF ubiquitin ligase complex subunit MET30): enables, IMP (part of protein ubiquitination; has input sulfur(1+)) PMID:39378345; IBA
- SLN1 (histidine kinase): enables, IEA
- YHL008C (uncharacterized protein): enables, IMP (has input chloride) PMID:18378800

Further genes annotated to more specific terms (26):
- DMC1 (recombinase DMC1)
- MSB2 (Msb2p)
- SHO1 (osmosensor SHO1)
- PMS1 (ATP-binding mismatch repair protein)
- MSH4 (MutS family protein MSH4)
- DHH1 (DExD/H-box ATP-dependent RNA helicase DHH1)
- RAD4 (Rad4p)
- HEL2 (E3 ubiquitin-protein ligase HEL2)
- MLH2 (mismatch repair protein MLH2)
- MGA2 (Mga2p)
- HKR1 (Hkr1p)
- MSH3 (mismatch repair protein MSH3)
- CDC12 (septin CDC12)
- MSH5 (MutS family protein MSH5)
- GCN1 (Gcn1p)
- DOM34 (ribosome dissociation factor DOM34)
- MSH1 (mismatch repair ATPase MSH1)
- RAD51 (recombinase RAD51)
- MSH6 (mismatch repair ATPase MSH6)
- MSH2 (mismatch repair ATPase MSH2)
- RAD55 (putative DNA-dependent ATPase RAD55)
- RAD34 (Rad34p)
- MLH1 (mismatch repair ATPase MLH1)
- RAD57 (putative DNA-dependent ATPase RAD57)
- PIB2 (Pib2p)
- MLH3 (mismatch repair protein MLH3)
